GO term: endochitinase activity
Species: Canis lupus familiaris
Database: Gene Ontology annotations
Description: Catalysis of the hydrolysis of nonterminal (1->4)-beta linkages of N-acetyl-D-glucosamine (GlcNAc) polymers of chitin and chitodextrins. Typically, endochitinases cleave randomly within the chitin chain.
Identifier: GO:0008843
Synonyms: 1,4-beta-poly-N-acetylglucosaminidase; chitinase; chitodextrinase; poly-beta-glucosaminidase
Parent terms: is a chitinase activity
Aspect: molecular function
Evidence codes: IEA electronic annotation

Genes annotated directly (2):
- CHIA (chitinase acidic): enables, IEA
- CTBS (chitobiase): enables, IEA
